# TMA16P1

Organism: Homo sapiens
Source: miEAA, NPInter mature

microRNAs (4):
- hsa-miR-188-3p
- hsa-miR-204-3p
- hsa-miR-211-3p
- hsa-miR-6866-3p
